# regulation of myeloid progenitor cell differentiation

Organism: Rattus norvegicus
Source: Gene Ontology annotations
Aspect: biological process
Evidence codes: IEA electronic annotation; ISO sequence orthology

Any process that modulates the frequency, rate or extent of myeloid progenitor cell differentiation.

Genes annotated directly (2):
- Ankle1 (ankyrin repeat and LEM domain containing 1): involved in, IEA; ISO
- Spi1 (Spi-1 proto-oncogene): involved in, IEA; ISO

Further genes annotated to more specific terms (1):
- Dpf2 (double PHD fingers 2)

Identifier: GO:1905453
Parent terms: is a regulation of hematopoietic progenitor cell differentiation
Regulates: regulates myeloid progenitor cell differentiation
Child terms with annotated genes: negative regulation of myeloid progenitor cell differentiation (1)
